# Tissue resident memory T(TRM) cell, Synovium

Organism: Homo sapiens
Source: CellMarker 2.0
Tissue: Synovium
Condition: normal

Marker genes (5):
- S1PR1 (sphingosine-1-phosphate receptor 1): experiment (PMID 31677365)
- CD69 (CD69 molecule): experiment (PMID 31677365)
- ZNF683 (zinc finger protein 683): experiment (PMID 31677365)
- ITGAE (integrin subunit alpha E): reported as CD103; experiment (PMID 31677365)
- CRTAM (cytotoxic and regulatory T cell molecule): experiment (PMID 31677365)

Papers: Polyfunctional, Proinflammatory, Tissue-Resident Memory Phenotype and Function of Synovial Interleukin-17A+CD8+ T Cells in Psoriatic Arthritis. Arthritis & rheumatology (Hoboken, N.J.) 2019 (PMID 31677365)
